# ZNF584 (zinc finger protein 584)

Organism: Homo sapiens
Source: ChEA3 tissue library, retina
Content: genes co-expressed with the factor in samples of this tissue

Co-expressed genes (300):
ZNF341, TRMT2B, BLOC1S3, MYO7B, VMAC, SNUPN, SHPK, CTD-2514C3.1, ORAI1, MATN3, INCA1, HOXC12, MAGEA11, ZXDA, SFTPC, SPIN2A, TM4SF4, RASIP1, EEF2KMT, LYPD8, AC074019.2, A4GNT, NPM1P19, UPK2, C16orf46,
RP1-278E11.3, ACSM5, CD163L1, SNX18P1Y, GPR3, OR52P2P, OSR1, SERBP1P1, HNRNPA1P12, NFKBID, POLR1G, NPM1P23, RAET1G, RP4-641G12.4, OR55B1P, ST13P5, PNLIPP1, OR1J1, NAGPA, CYP2A6, CTAGE15, TNFSF12, NBPF21P, FTH1P10, DDX3P3,
AC138517.4, RP11-169K17.2, ANP32BP1, EIF4BP8, NPIPB11, HARBI1, NBPF6, KRT83, KRT126P, RP11-416L21.1, KLHL10, GAPDHP70, RP11-325E5.4, GLULP3, MAG, EFCAB8, LACTB, FUT2BP, OR1L8, TRBV7-3, ABCC6P2, ASS1P12, C11orf40, RPL34P3, TTC4P1,
NPIPB6, APOC4-APOC2, MTND6P2, MTND3P25, PRPF19P1, C5orf47, GOLGA6A, GALNTL5, ACTBP9, SSX1, RP4-592A1.2, NF1P4, RP11-284B18.3, OR5B1P, RPS6P2, CCDC169-SOHLH2, RPL3P12, PYHIN5P, RP11-654F3.1, FAM209B, RPS7P12, TBC1D21, FKBP4P6, SERPINB4, LLNLR-304A6.2,
XXBAC-BPG637J10.3, OR2M7, RP11-526D8.7, COX6CP15, GP5, HNRNPA1P67, RPL32P34, CH17-132F21.4, RP11-382N13.1, OR52A1, HMGA1P6, RP4-775C13.1, NF1P10, CTD-2014N11.3, OR4A2P, MTND1P18, MIOX, CXorf51B, SDR42E2, CFHR5, KRTAP4-8, OR10G3, KLK1, GFRAL, RP1-191J18.65,
KIF13B, RBBP4P5, B3GNT6, GOLGA6D, DDX60, AC005094.2, RP11-226P1.1, CD1B, RP4-710L4.2, RP11-681N23.1, TEX38, OR11H13P, RP11-438P9.2, AC092578.1, KLF17, PRAMEF20, LARP7P4, CIMAP2, ARL14EPL, RP13-278H16.2, CCDC63, SPDYC, HMGB1P37, NF1P6, GLUD2,
CSTL1, RP5-979D14.1, CTD-3051L14.14, MAGEB18, MTCO3P22, VN1R34P, HLA-DRB6, AC016629.7, SERPINA2, MTCO2P1, SPATA31A7, RP3-347M6.2, RP11-30P21.2, RPL5P29, SOST, RPS2P44, PRR9, MRRFP1, THUMPD3P1, RP11-18O15.1, RP11-200A13.2, HNRNPA1P42, AC015922.5, RPL26P31, HSPD1P2,
MTCO2P9, C8A, SIGLEC22P, KRT25, RP11-163O19.16, HNRNPA1P37, IQCH, ZNF761, MTND4P31, PICK1, HNRNPA3P3, SULT1D1P, RP13-210D15.8, NEK2P4, RP11-1072N2.2, RP4-663N10.2, ACTBP1, APOH, SPDYE7P, AC136616.1, MRPS15P1, TSGA13, CYP4F62P, HNRNPA3P2, MRPS36P2,
RP11-153M3.1, TRBV14, USP24P1, RP4-801G22.3, OR4C7P, CRIPTOP7, CFL1P3, RP11-393B14.2, RPA2P2, ZNF479, DPP3P1, OR2S1P, OR4X1, GATA1, OR10P1, RP11-446E24.4, LA16C-60G3.7, CHM, SYF2P1, OR7E115P, RPL36AP10, ABCD1P3, REG3G, KLK4, MTND4P10,
RP11-468N14.09, RPS6P20, LDHBP1, RP11-90H3.2, TSPY5P, SPACA7, RP11-114H24.2, SPATA31C1, TPRG1, EEF1B2P2, ATP6V0CP2, VN1R4, HMGB3P17, MTND2P21, RTL9, Z95114.7, RP11-189G24.2, OR10H5, RFX6, TTC24, AC019097.7, ELOVL3, BPIFB3, CCNB1IP1P3, ASGR2,
MTND1P11, GAPDHP27, ANTXRL, DNM1P34, OR10J1, CGA, RP11-45P22.2, HSPE1P10, HNRNPA1P1, MAGEA9B, HMGB1P32, FRG2IP, UBE2HP1, TNNI3, UBE2L5, AC016561.1, RP1-43O17.1, RP11-259P15.1, MAP1LC3P, RP1-241P17.7, OR4F5, RP11-548K12.12, OR10D3, OR4C5, RFPL4AL1,
FTLP10, NTF6A, SNRPGP6, GGT2P, CCR5, RP11-697E23.1, HNRNPA1P65, RP11-15J23.1, ATP8B3, GAPDHP15, RP3-428A13.1, MMP13, IGLL4P, RP11-212J19.1, TRMT112P1, RP11-760D2.13, TRDJ2, RPS27P5, RP11-453N3.7, RP5-937E21.1, ERVW-2, PIK3R6, SSX4, SSX4B, EXD1
